Relations of Homo sapiens EMC8 in curated interaction databases, through Pathway Commons

EMC8 interacts with AGPS (BioGRID) [PMID 31536960]; AIMP1 (BioGRID) [PMID 35271311]; ANPEP (BioGRID) [PMID 34709727]; APOA2 (BioGRID) [PMID 33961781]; APOC3 (BioGRID) [PMID 33961781]; APOE (BioGRID) [PMID 31536960]; APP (BioGRID) [PMID 21832049]; ASPH (BioGRID) [PMID 31536960]; ATG101 (BioGRID) [PMID 35271311]; ATG12 (BioGRID) [PMID 35271311]; ATG13 (BioGRID) [PMID 35271311]; ATG2A (IntAct) [PMID 31412244]; ATG3 (BioGRID) [PMID 35271311]; ATP2A1 (BioGRID) [PMID 34079125]; ATP2A2 (BioGRID) [PMID 31536960, 35271311]; ATP5F1B (BioGRID) [PMID 31536960]; ATP6V1B2 (BioGRID) [PMID 31536960]; ATP6V1E1 (BioGRID) [PMID 31536960]; B3GAT1 (BioGRID) [PMID 34079125]; BCAP31 (BioGRID) [PMID 34079125]; BCKDHA (BioGRID) [PMID 31536960]; BCL7A (IntAct/BioGRID) [PMID 28514442, 33961781]; BIRC3 (BioGRID) [PMID 30948266]; CANX (IntAct/BioGRID) [PMID 29568061, 31536960, 35271311]; CCDC47 (BioGRID) [PMID 35271311].
EMC8 interacts with CDC42 (BioGRID) [PMID 31871319]; CFTR (IntAct) [PMID 36012204]; CHMP4C (BioGRID) [PMID 31586073]; CKAP4 (BioGRID) [PMID 34079125]; CLEC4D (BioGRID) [PMID 34709727]; CLEC4E (BioGRID) [PMID 34709727]; CLEC5A (BioGRID) [PMID 26186194]; COPA (BioGRID) [PMID 35271311]; COPE (BioGRID) [PMID 35271311]; CORO1C (BioGRID) [PMID 31536960]; CSGALNACT2 (BioGRID) [PMID 33961781]; CYC1 (BioGRID) [PMID 31536960]; DARS1 (BioGRID) [PMID 35271311]; DDOST (BioGRID) [PMID 35271311]; DEFB106A (BioGRID) [PMID 33961781]; DEFB106B (BioGRID) [PMID 33961781]; DERL1 (BioGRID) [PMID 34079125]; DHX9 (BioGRID) [PMID 35271311]; DNAJC1 (BioGRID) [PMID 33957083]; DNAJC25 (BioGRID) [PMID 33957083]; DPF2 (BioGRID) [PMID 35271311]; EEF2 (BioGRID) [PMID 31536960]; EIF3A (BioGRID) [PMID 35271311]; EIF3B (BioGRID) [PMID 35271311]; ELOVL5 (BioGRID) [PMID 34079125].
EMC8 interacts with EMC1 (IntAct/BioGRID) [PMID 22119785, 27342126, 32439656, 33961781, 35271311]; EMC10 (IntAct/BioGRID) [PMID 22119785, 32439656]; EMC2 (IntAct/BioGRID/HPRD) [PMID 16189514, 22119785, 25416956, 26186194, 26496610, 27342126 and 7 more]; EMC3 (IntAct/BioGRID) [PMID 22119785, 28514442, 32439656, 33961781, 35271311]; EMC4 (IntAct/BioGRID) [PMID 22119785, 31536960, 32439656, 33961781, 35271311]; EMC6 (IntAct/BioGRID) [PMID 22119785, 32439656, 33961781]; EMC7 (IntAct/BioGRID) [PMID 22119785, 28514442, 32439656, 33961781, 35271311]; EMC9 (IntAct) [PMID 32439656]; EMD (BioGRID) [PMID 34079125]; ENG (IntAct/BioGRID) [PMID 31540324]; ENPP6 (BioGRID) [PMID 26186194]; ERGIC2 (BioGRID) [PMID 34079125]; ESR2 (BioGRID) [PMID 29509190]; FAM186B (IntAct/BioGRID) [PMID 22119785]; FBXO2 (BioGRID) [PMID 33961781]; FBXO6 (BioGRID) [PMID 33961781]; FKBP8 (BioGRID) [PMID 32877691]; GJD3 (BioGRID) [PMID 34079125]; GNRH1 (IntAct/BioGRID) [PMID 28514442]; HMOX2 (BioGRID) [PMID 31536960]; HRAS (IntAct) [PMID 30194290]; HSCB (IntAct/BioGRID) [PMID 28380382]; HSD17B11 (BioGRID) [PMID 34079125]; HSD3B7 (BioGRID) [PMID 34079125]; HTR3C (BioGRID) [PMID 26186194].
EMC8 interacts with IFNA21 (BioGRID) [PMID 33961781]; KARS1 (BioGRID) [PMID 35271311]; KCNK16 (IntAct/BioGRID) [PMID 26186194, 28514442]; KCNK3 (IntAct) [PMID 36012204]; KRAS (IntAct/BioGRID) [PMID 30194290]; KRT6A (IntAct/BioGRID) [PMID 22119785]; KTN1 (BioGRID) [PMID 35271311]; LMBR1L (BioGRID) [PMID 31073040]; LMNA (BioGRID) [PMID 34079125]; LNPK (BioGRID) [PMID 34079125]; LONP1 (BioGRID) [PMID 31536960]; LPAR1 (IntAct/BioGRID) [PMID 28514442, 33961781]; LRPPRC (BioGRID) [PMID 31536960]; LRRC59 (BioGRID) [PMID 31536960, 34079125]; MAP1LC3B (BioGRID) [PMID 31006538]; MAPT (IntAct) [PMID 35063084]; MARS1 (BioGRID) [PMID 35271311]; MATR3 (BioGRID) [PMID 35271311]; MAX (BIND) [PMID 12808131]; MCM10 (BioGRID) [PMID 35271311]; MMGT1 (IntAct/BioGRID) [PMID 22119785, 26496610, 27342126, 32439656, 33961781, 35271311]; MOV10 (BioGRID) [PMID 22658674]; MTA2 (BioGRID) [PMID 35271311]; MYC (BIND) [PMID 12808131]; NCAPD3 (IntAct) [PMID 29028794].
EMC8 interacts with NDUFA9 (IntAct/BioGRID) [PMID 24344204]; NDUFS1 (BioGRID) [PMID 31536960]; NDUFS3 (BioGRID) [PMID 31536960]; NDUFS7 (BioGRID) [PMID 31536960]; NDUFS8 (BioGRID) [PMID 31536960]; NDUFV1 (BioGRID) [PMID 31536960]; NNT (BioGRID) [PMID 31536960]; NRAS (IntAct) [PMID 30194290]; NXF1 (BioGRID) [PMID 22658674]; OR1A2 (BioGRID) [PMID 33961781]; OR4N2 (BioGRID) [PMID 33961781]; OST4 (BioGRID) [PMID 35271311]; OTULINL (BioGRID) [PMID 31056421]; P4HA1 (BioGRID) [PMID 31536960]; PABPC4 (BioGRID) [PMID 35271311]; PANX1 (BioGRID) [PMID 34079125]; PARVA (BioGRID) [PMID 35271311]; PDHA1 (BioGRID) [PMID 31536960]; PDHB (BioGRID) [PMID 31536960]; PGRMC1 (BioGRID) [PMID 35271311]; PHB2 (BioGRID) [PMID 31536960]; POR (BioGRID) [PMID 31536960]; PRMT1 (BioGRID) [PMID 35271311]; PRRC2C (BioGRID) [PMID 35271311]; PSEN1 (IntAct/BioGRID) [PMID 25959826].
EMC8 interacts with PSMD3 (BioGRID) [PMID 35271311]; PTPN1 (BioGRID) [PMID 32877691]; PXMP2 (BioGRID) [PMID 34079125]; QARS1 (BioGRID) [PMID 35271311]; RAB7A (BioGRID) [PMID 34432599]; RAC2 (BioGRID) [PMID 31871319]; RAC3 (BioGRID) [PMID 31871319]; RAD17 (BioGRID) [PMID 35271311]; RARS1 (BioGRID) [PMID 35271311]; RCN2 (BioGRID) [PMID 31536960]; REEP5 (BioGRID) [PMID 34079125]; RHOA (BioGRID) [PMID 31871319]; RHOC (BioGRID) [PMID 31871319]; RHOD (BioGRID) [PMID 31871319]; RHOG (BioGRID) [PMID 31871319]; RHOT2 (BioGRID) [PMID 32877691]; RMDN3 (BioGRID) [PMID 32877691]; RNF4 (BioGRID) [PMID 29180619]; RPL11 (BioGRID) [PMID 35271311]; RPL23 (BioGRID) [PMID 35271311]; RPL24 (BioGRID) [PMID 35271311]; RPL30 (BioGRID) [PMID 35271311]; RPL31 (BioGRID) [PMID 35271311]; RPL32 (BioGRID) [PMID 35271311]; RPL38 (BioGRID) [PMID 35271311].
EMC8 interacts with RPN1 (BioGRID) [PMID 34079125, 35271311]; RPN2 (BioGRID) [PMID 34079125, 35271311]; RPS12 (BioGRID) [PMID 35271311]; RPS13 (BioGRID) [PMID 35271311]; RPS16 (BioGRID) [PMID 35271311]; RPS23 (BioGRID) [PMID 35271311]; RPS3 (BioGRID) [PMID 35271311]; RPS7 (BioGRID) [PMID 35271311]; RPS8 (BioGRID) [PMID 35271311]; RPS9 (BioGRID) [PMID 35271311]; S1PR4 (BioGRID) [PMID 33961781]; SAA1 (BioGRID) [PMID 33961781]; SEC61B (BioGRID) [PMID 32788342, 34079125, 35271311]; SEC62 (BioGRID) [PMID 34079125]; SEC63 (BioGRID) [PMID 33957083]; SLC18A1 (IntAct/BioGRID) [PMID 26186194, 28514442, 33961781]; SLC28A2 (BioGRID) [PMID 33961781]; SPRING1 (BioGRID) [PMID 33961781]; SSR1 (BioGRID) [PMID 34079125]; ST7 (BioGRID) [PMID 29395067]; STAM (BioGRID) [PMID 35271311]; STT3B (BioGRID) [PMID 35271311]; STX4 (BioGRID) [PMID 34079125]; SYVN1 (BioGRID) [PMID 31056421]; TAF1 (BIND) [PMID 12808131].
EMC8 interacts with TCTN1 (IntAct/BioGRID) [PMID 26638075]; TCTN2 (IntAct/BioGRID) [PMID 26638075]; TCTN3 (IntAct/BioGRID) [PMID 26638075]; TGOLN2 (BioGRID) [PMID 35696571]; TMED10 (BioGRID) [PMID 35271311]; TMEM17 (IntAct/BioGRID) [PMID 26638075]; TMEM216 (IntAct/BioGRID) [PMID 26638075]; TMEM237 (IntAct/BioGRID) [PMID 26638075]; TMPO (BioGRID) [PMID 34079125]; TMT1A (BioGRID) [PMID 34079125]; TNIP2 (BioGRID) [PMID 27609421]; TRDN (IntAct/BioGRID) [PMID 28514442, 33961781]; TRIM25 (BioGRID) [PMID 29117863]; TSC22D1 (IntAct) [PMID 17353931]; UBQLN2 (IntAct/BioGRID) [PMID 22119785]; UQCRC1 (BioGRID) [PMID 31536960]; UQCRC2 (BioGRID) [PMID 31536960]; UQCRH (BioGRID) [PMID 31536960]; VAPA (BioGRID) [PMID 35271311]; VCP (BioGRID) [PMID 31536960]; WDR44 (BioGRID) [PMID 35271311]; YWHAG (HPRD) [PMID 15324660]; ZBTB14 (HPRD) [PMID 15629158]; ZNF581 (BioGRID) [PMID 33961781].
EMC8 is in a complex with EMC1 (IntAct) [PMID 14681455, 29242231, 32439656, 32459176]; EMC10 (IntAct) [PMID 14681455, 29242231, 32439656, 32459176]; EMC2 (IntAct) [PMID 14681455, 29242231, 32439656, 32459176]; EMC3 (IntAct) [PMID 14681455, 29242231, 32439656, 32459176]; EMC4 (IntAct) [PMID 14681455, 29242231, 32439656, 32459176]; EMC6 (IntAct) [PMID 14681455, 29242231, 32439656, 32459176]; EMC7 (IntAct) [PMID 14681455, 29242231, 32439656, 32459176]; MMGT1 (IntAct) [PMID 14681455, 29242231, 32439656, 32459176].